Miscellaneous substrates
Rattus norvegicus, Reactome, Enrichment Map gene sets

Identifier: 10185187
Note: members projected from human orthologs

Genes (18):
Cyp2d4, Cyp2s1, Cyp2u1, Cyp2w1, Cyp3a18, Cyp3a2, Cyp3a23-3a1, Cyp3a62, Cyp3a9, Cyp4a1, Cyp4a2, Cyp4a3, Cyp4a8, Cyp4b1, Cyp4f1, Cyp4f18, Cyp4f4, Cyp4f40
